Organism: Danio rerio
Source: Alliance of Genome Resources disease annotations
Evidence codes: IEA electronic annotation

Associated genes (1):
- ndufs3 (NADH:ubiquinone oxidoreductase core subunit S3): implicated via orthology, IEA based on NDUFS3 (Hsa)

Disease: nuclear type mitochondrial complex I deficiency 8
A nuclear type mitochondrial complex I deficiency that has material basis in homozygous or compound heterozygous mutation in the NDUFS3 gene on chromosome 11p11.2.
Identifier: DOID:0112081
Synonyms: MC1DN8; NDUFS3-RELATED CONDITION
Parent terms: is a autosomal recessive disease; is a nuclear type mitochondrial complex I deficiency
